# Ptges3

Organism: Mus musculus
Source: miEAA, miRTarBase mature

microRNAs (2):
- mmu-miR-129-5p
- mmu-miR-694
